Compound: VX-745
Species: Homo sapiens
Database: DSigDB
Evidence: kinase inhibitor profiling, Kinome Scan panel

Targets (2):
- MAPK11 (mitogen-activated protein kinase 11): Kd 74.0 nM
- MAPK14 (mitogen-activated protein kinase 14): Kd 2.8 nM
